minor groove of adenine-thymine-rich DNA binding
Sus scrofa, Gene Ontology annotations

Binding to a DNA structure formed by the minor groove of adenine-thymine-rich DNA regions. Examples of proteins having this function are AT-rich interaction domain (ARID)-containing proteins.

Identifier: GO:0003680
Synonyms: AT binding; AT DNA binding; AT-rich DNA binding
Parent terms: is a DNA secondary structure binding
Aspect: molecular function
Evidence codes: IBA biological aspect of ancestor; IEA electronic annotation

Genes annotated directly (6):
- H1-0 (H1.0 linker histone): enables, IEA
- HAND2 (heart and neural crest derivatives expressed 2): enables, IEA
- HMGA1 (high mobility group AT-hook 1): enables, IBA
- HMGA2 (high mobility group AT-hook 2): enables, IBA; IEA
- LIN54 (lin-54 DREAM MuvB core complex component): enables, IEA
- LOC100359361 (high mobility group AT-hook 2-like): enables, IBA
